organelle assembly (GO:0070925)
Caenorhabditis elegans, WormEnrichr library GO Biological Process AutoRIF Predicted zscore

Set type: genes predicted for the term from their co-expression with genes already linked to it

Genes (200):
gsox-1, F55A12.5, ptc-1, npp-14, sup-17, larp-1, rskn-1, apr-1, sax-7, lat-1, hcp-1, unc-26, smc-4, bris-1, top-2, plx-1, smc-6, M03C11.3, klp-19, ssl-1, mel-11, sumv-1, mrp-4, scc-3, daf-2,
npp-7, Y50D7A.8, dagl-2, scpr-1, ppm-1.D, wdr-20, rbc-2, clh-5, eel-1, ZK688.5, let-526, let-711, dgk-4, efr-3, magu-1, reps-1, nmy-2, psme-4, rig-4, mrck-1, B0511.12, set-16, unc-34, nhl-2, snf-6,
F41H10.3, npp-9, srgp-1, crml-1, K09E3.7, npp-12, smc-3, ani-1, ints-1, T11G6.5, ten-1, tmem-131, viln-1, aka-1, fzr-1, Y79H2A.3, scc-2, Y41D4B.4, rin-1, apc-17, him-1, dhhc-8, cip-2A, gls-1, F45F2.10,
nlr-1, rsa-2, taf-6.2, hecd-1, sin-3, rbm-26, C01F1.6, mip-2, C32D5.10, F26F2.7, ztf-20, gld-4, ama-1, chc-1, sam-10, tftc-1, F31F6.2, inpp-4B, ceh-44, trpp-9, C50F2.2, let-765, M04F3.5, uba-1, mex-5,
ptp-3, hrpu-1, rrf-3, tol-1, pis-1, cam-1, picc-1, F26G1.1, icp-1, sel-5, tsct-2, arid-1, pole-1, cbp-1, znf-236, efa-6, pqn-20, par-3, prp-8, csk-1, ubr-5, ced-3, vps-50, npp-10, egl-27,
npp-3, zfp-1, ing-3, fnip-2, met-2, sqv-5, phkb-1, lst-6, athp-1, pqe-1, hmp-2, ttc-17, snrp-200, maco-1, clk-2, Y48G1C.8, C50B6.3, D1044.6, cmtr-1, glp-1, rict-1, dock-11, M01B12.4, tra-2, mtm-6,
F56C9.10, depd-5, mask-1, ZK524.4, lin-36, wnk-1, dcap-2, mig-38, lex-1, emb-5, nos-1, kin-4, mel-28, ZK809.5, ints-2, T24B8.7, F54B3.1, mtm-3, wago-1, dip-2, F23H11.2, gex-3, Y59A8B.21, mep-1, attf-3,
pqn-87, F23D12.2, unc-71, npp-6, jmjd-2, par-4, zyg-9, tlk-1, trr-1, bltp-2, let-363, Y75B8A.13, pqn-59, sur-2, lin-13, vps-15, src-1, cnk-1, vab-1, mtm-10, cbd-1, unc-40, hpo-11, F25G6.9, K12D12.5
